Organism: Rattus norvegicus
Source: Gene Ontology annotations
Aspect: biological process
Further genes annotated only to more specific terms: 505
Evidence codes: IEA electronic annotation

Genes annotated directly (2):
- Axl (Axl receptor tyrosine kinase): involved in, IEA
- Lax1: involved in, IEA

GO term: regulation of lymphocyte activation
Any process that modulates the frequency, rate or extent of lymphocyte activation.
Identifier: GO:0051249
Parent terms: is a regulation of leukocyte activation
Regulates: regulates lymphocyte activation
Child terms with annotated genes: regulation of natural killer cell activation (46); regulation of lymphocyte differentiation (210); regulation of lymphocyte proliferation (256); regulation of T cell activation (370); regulation of B cell activation (143); negative regulation of lymphocyte activation (187); positive regulation of lymphocyte activation (312); regulation of immunological synapse formation (4)
